microRNA set: intracellular cholesterol transport (GO:0032367)
Species: Homo sapiens
Database: miEAA, GO Annotations indirect mature

microRNAs (239):
hsa-let-7a-5p, hsa-miR-103a-3p, hsa-miR-106b-5p, hsa-miR-107, hsa-miR-122-5p, hsa-miR-1224-3p, hsa-miR-1225-3p, hsa-miR-1233-3p, hsa-miR-124-3p, hsa-miR-1252-5p, hsa-miR-1258, hsa-miR-1260a, hsa-miR-1260b, hsa-miR-1273h-5p, hsa-miR-128-3p, hsa-miR-129-5p, hsa-miR-1290, hsa-miR-1304-3p, hsa-miR-1304-5p, hsa-miR-130a-3p, hsa-miR-130b-3p, hsa-miR-142-3p, hsa-miR-143-3p, hsa-miR-148a-5p, hsa-miR-148b-3p,
hsa-miR-149-3p, hsa-miR-153-3p, hsa-miR-15a-5p, hsa-miR-15b-5p, hsa-miR-16-5p, hsa-miR-17-5p, hsa-miR-181a-2-3p, hsa-miR-1827, hsa-miR-1910-3p, hsa-miR-192-5p, hsa-miR-195-5p, hsa-miR-19a-3p, hsa-miR-19b-3p, hsa-miR-200a-5p, hsa-miR-200b-5p, hsa-miR-203a-3p, hsa-miR-203b-3p, hsa-miR-20a-5p, hsa-miR-20b-3p, hsa-miR-20b-5p, hsa-miR-21-5p, hsa-miR-215-5p, hsa-miR-218-5p, hsa-miR-2278, hsa-miR-23a-5p,
hsa-miR-23b-5p, hsa-miR-24-3p, hsa-miR-2467-3p, hsa-miR-2682-3p, hsa-miR-26a-5p, hsa-miR-26b-5p, hsa-miR-27a-3p, hsa-miR-27b-3p, hsa-miR-2909, hsa-miR-301a-3p, hsa-miR-301b-3p, hsa-miR-302a-3p, hsa-miR-30b-3p, hsa-miR-30c-1-3p, hsa-miR-30c-2-3p, hsa-miR-3122, hsa-miR-3130-3p, hsa-miR-3137, hsa-miR-3152-5p, hsa-miR-3154, hsa-miR-3157-5p, hsa-miR-3163, hsa-miR-3167, hsa-miR-3176, hsa-miR-3179,
hsa-miR-3189-5p, hsa-miR-3190-3p, hsa-miR-3190-5p, hsa-miR-32-3p, hsa-miR-324-3p, hsa-miR-335-5p, hsa-miR-33a-3p, hsa-miR-33a-5p, hsa-miR-33b-3p, hsa-miR-33b-5p, hsa-miR-34b-3p, hsa-miR-365a-3p, hsa-miR-3663-5p, hsa-miR-3666, hsa-miR-3672, hsa-miR-3689a-3p, hsa-miR-3689b-3p, hsa-miR-3689c, hsa-miR-3689d, hsa-miR-374a-5p, hsa-miR-374b-5p, hsa-miR-377-5p, hsa-miR-378a-3p, hsa-miR-383-3p, hsa-miR-3913-5p,
hsa-miR-3922-3p, hsa-miR-424-5p, hsa-miR-4252, hsa-miR-4278, hsa-miR-4282, hsa-miR-4284, hsa-miR-4292, hsa-miR-4293, hsa-miR-4295, hsa-miR-4308, hsa-miR-4310, hsa-miR-4422, hsa-miR-4433a-3p, hsa-miR-4438, hsa-miR-4443, hsa-miR-4476, hsa-miR-450a-1-3p, hsa-miR-4510, hsa-miR-4514, hsa-miR-4519, hsa-miR-4534, hsa-miR-454-3p, hsa-miR-455-3p, hsa-miR-4635, hsa-miR-4668-3p,
hsa-miR-4671-3p, hsa-miR-4691-3p, hsa-miR-4692, hsa-miR-4696, hsa-miR-4708-5p, hsa-miR-4714-3p, hsa-miR-4728-5p, hsa-miR-4758-3p, hsa-miR-4768-3p, hsa-miR-4770, hsa-miR-4771, hsa-miR-4772-3p, hsa-miR-4774-3p, hsa-miR-4775, hsa-miR-4786-5p, hsa-miR-497-5p, hsa-miR-5007-5p, hsa-miR-500b-3p, hsa-miR-505-3p, hsa-miR-5197-3p, hsa-miR-519d-3p, hsa-miR-532-3p, hsa-miR-548ao-5p, hsa-miR-548ax, hsa-miR-550b-3p,
hsa-miR-556-5p, hsa-miR-5680, hsa-miR-5693, hsa-miR-5699-5p, hsa-miR-5700, hsa-miR-606, hsa-miR-6073, hsa-miR-6077, hsa-miR-6086, hsa-miR-6088, hsa-miR-610, hsa-miR-6127, hsa-miR-6129, hsa-miR-613, hsa-miR-6130, hsa-miR-6131, hsa-miR-6133, hsa-miR-615-3p, hsa-miR-6499-3p, hsa-miR-6504-3p, hsa-miR-6507-5p, hsa-miR-6509-3p, hsa-miR-651-5p, hsa-miR-6511a-5p, hsa-miR-6513-3p,
hsa-miR-6513-5p, hsa-miR-6515-5p, hsa-miR-655-5p, hsa-miR-665, hsa-miR-6733-3p, hsa-miR-6742-3p, hsa-miR-6746-5p, hsa-miR-6760-5p, hsa-miR-6765-5p, hsa-miR-6770-5p, hsa-miR-6771-5p, hsa-miR-6777-3p, hsa-miR-6779-5p, hsa-miR-6780a-5p, hsa-miR-6781-3p, hsa-miR-6783-5p, hsa-miR-6785-5p, hsa-miR-6788-5p, hsa-miR-6789-5p, hsa-miR-6790-3p, hsa-miR-6791-5p, hsa-miR-6799-5p, hsa-miR-6804-5p, hsa-miR-6807-5p, hsa-miR-6808-5p,
hsa-miR-6821-3p, hsa-miR-6824-5p, hsa-miR-6833-5p, hsa-miR-6835-3p, hsa-miR-6836-3p, hsa-miR-6838-5p, hsa-miR-6840-3p, hsa-miR-6849-3p, hsa-miR-6851-5p, hsa-miR-6864-3p, hsa-miR-6873-5p, hsa-miR-6876-5p, hsa-miR-6878-5p, hsa-miR-6882-5p, hsa-miR-6883-5p, hsa-miR-6890-3p, hsa-miR-6893-5p, hsa-miR-7-5p, hsa-miR-7106-5p, hsa-miR-7113-3p, hsa-miR-7114-5p, hsa-miR-7151-3p, hsa-miR-7157-5p, hsa-miR-7158-3p, hsa-miR-766-5p,
hsa-miR-769-5p, hsa-miR-7852-3p, hsa-miR-7977, hsa-miR-8055, hsa-miR-8065, hsa-miR-8082, hsa-miR-876-5p, hsa-miR-887-5p, hsa-miR-888-3p, hsa-miR-9-5p, hsa-miR-924, hsa-miR-92a-3p, hsa-miR-93-5p, hsa-miR-940
